# positive regulation of stomach fundus smooth muscle contraction

Organism: Mus musculus
Source: Gene Ontology annotations
Aspect: biological process
Evidence codes: IEA electronic annotation; ISO sequence orthology

Any process that increases the frequency, rate or extent of any stomach fundus smooth muscle contraction.

Genes annotated directly (1):
- Nmu (neuromedin U): involved in, ISO; IEA

Identifier: GO:0120069
Parent terms: is a regulation of stomach fundus smooth muscle contraction; is a positive regulation of gastro-intestinal system smooth muscle contraction
Regulates: positively regulates stomach fundus smooth muscle contraction
